autosomal dominant tubulointerstitial kidney disease 4
Homo sapiens, Rat Genome Database disease ontology annotations

An autosomal dominant tubulointerstitial kidney disease characterized by early-onset anemia and increased serum uric acid with a bland urinalysis and without proteinuria that has material basis in heterozygous mutation in the renin gene on chromosome 1q32.

Identifier: DOID:0061119
Synonyms: ADTKD4; early-onset hyperuricemia, anemia, and progressive kidney failure; familial juvenile hyperuricemic nephropathy 2; FAMILIAL JUVENILE HYPERURICEMIC NEPHROPATHY TYPE 2; HNFJ2
Parent terms: is a autosomal dominant tubulointerstitial kidney disease; is a kidney failure; is a anemia
Evidence codes: EXP inferred from experiment; IAGP association of genotype and phenotype

Genes annotated directly (1):
- REN (renin): EXP from CTD; IAGP from ClinVar; IAGP from OMIM; 2 more
